Organism: Saccharomyces cerevisiae S288C
Source: Gene Ontology annotations
Aspect: biological process
Evidence codes: IGI genetic interaction; IMP mutant phenotype

Genes annotated directly (2):
- CDH1 (Cdh1p): involved in, IGI with CDC28 PMID:16688214; IMP PMID:16688214
- SWE1 (tyrosine protein kinase SWE1): involved in, IGI with CDC28 PMID:8887667; IMP PMID:8887667

GO term: negative regulation of mitotic spindle pole body separation
Any process that decreases the rate, frequency or extent of the process involving the release of duplicated mitotic spindle pole bodies (SPBs) and their migration away from each other within the nuclear membrane.
Identifier: GO:0010697
Synonyms: negative regulation of SPB separation
Parent terms: is a regulation of mitotic spindle pole body separation; is a negative regulation of cell cycle process
Regulates: negatively regulates initial mitotic spindle pole body separation
